cornea cancer
Homo sapiens, Harmonizome dataset DISEASES Text-mining Gene-Disease Association Evidence Scores

Set type: disease
Association: gene-disease associations from automated text-mining of biomedical literature
Measurement: association by text-mining

Genes (8):
AZU1 PER2 PER1 PLAU CDK4 FGF2 PRL TGFB1
